# ZNF311 (zinc finger protein 311)

Organism: Homo sapiens
Source: ChEA3 tissue library, hematopoietic
Content: genes co-expressed with the factor in samples of this tissue

Co-expressed genes (300):
AC123900.2, RP11-241I20.1, RBM22P4, CBX1P2, COPG2, EIF1P1, CYP4F35P, RP11-424E7.3, TRBV7-4, ZNF214, ABCC6P2, RSPH9, THAP6, DNAJC28, FRG1KP, AC097523.1, AC013267.1, RPS3AP47, S100A11P1, RP11-175B9.2, SPATA31B1P, GGTLC2, EEF1GP7, AC007679.4, GLUD2,
CTB-70D19.1, IGKV2D-14, OTP, VN1R93P, C1QTNF8, GTF2IP6, SETP21, YTHDF2P1, TTC36, NXF5, GTF2IP2, CFAP44, SHLD2P1, CLEC18B, FAM13A, ARHGAP39, NBEA, MTND2P24, NCBP1, RPS23P5, MTND4P32, RP11-631M21.7, EEF1A1P25, PCGF7P, MARK2P9,
HIGD1AP3, ZKSCAN8P1, HIPK3, NPR3, ORC4, SHLD2P3, STX12, HMGB3P15, APOL3, PGA5, UBASH3A, NMRK1, TSEN2P1, AKT2, RBM45, RICTOR, AC115617.2, PIK3C2A, RP13-580B18.2, GDI2P2, MRPL35P3, GTF2IP22, CYCSP19, EXOC4, IGKV2-23,
RP5-882O7.4, EI24P2, ATMIN, HMGN1P8, CRYL1, DZIP3, RAB3IP, RP11-510M2.7, LSP1P2, C1orf185, OR2AQ1P, DCAF12L1, RP11-106M3.2, ERAL1, GBE1, CHST15, QRSL1, RP4-814D15.1, PARP11, SPATA31C1, AC069282.6, CLEC2D, OR10A5, OR2C3, SLC18A2,
RP11-365O16.5, RP11-87C12.2, RPL21P123, RP3-323K23.3, XXBAC-BPG248L24.12, ACKR1, CTB-2L9.1, PRB2, SPIRE1, ADH5, RP11-377K22.2, ANKRD10, BCS1L, AP000949.1, KLHL20, PLIN2, AASS, ECT2, RP11-254B13.4, RP11-376N17.4, PRRT1, SLC16A11, PGA4, RP4-581F12.1, LRRC20,
PHETA2, RPS2P41, PCYT1A, RP3-378P9.2, AC016734.2, UBA5, RP11-536P16.2, DCLRE1B, RRAGD, RP13-512J5.1, NSRP1P1, AC007256.5, H1-12P, CTC-260E6.2, LRRC40, RP11-374M1.11, RP11-815J4.6, RP11-491H9.3, DDB2, LARP4B, ALKBH1, SLC12A6, TGFB3, RPS21P1, RP11-292K15.2,
SETP10, SUB1P4, RP11-603B24.1, RP11-403N16.5, ALDH5A1, RPS7P7, FCF1P6, RP11-692M12.5, MTND2P21, MTCO1P11, ALS2, CLOCK, TRIM32, GCNA, SCAMP1, KLHL2P1, THAP3, GNAI3, BOLA2P1, TM9SF1, PRB3, OR7E154P, ZNF137P, RPL9P29, KRT18P43,
MRPS18B, BDH2, DNAJA1P2, ZNF765, CEP57, MICAL3, GTF2IP3, RP11-39E3.5, DDX55P1, INTS6, RP11-18M17.1, ANO10, ZNF562, RP11-314N13.10, RP13-104F24.3, METAP1D, SLC29A2, UTRN, RP11-75L1.2, HLA-K, TVP23BP1, ZNF208, HNRNPA1L2, CASD1, ZC3H6,
TTC3P1, IGBP1P5, THRB, FKBP3, ACRBP, RP11-567O18.1, SSR4P1, HDDC3, TRIM22, RP11-347H15.3, ZNF322, ZNF876P, GOLGA6L5P, CPLANE2, PRAC1, IFFO1, FLYWCH1, RP11-578F21.1, AL135791.1, ELP5, DIXDC1, JKAMPP1, CTD-2353N24.1, CBY1, SLC39A9,
LIN9, CDK20, TMED5, SUMO2P10, PCMTD2, TOPORS, ZNF544, RP11-84O12.2, CCDC136, LMO7DN, ITSN1, WDR7, RP11-848G14.2, ELF2, NHLRC4, RP11-330L19.2, SRMP2, FSD1L, ABC8-43014700C16.1, C6orf52, CHRDL1, RP11-267M23.6, RP11-151H2.3, SLC66A3, SUMO2P1,
BP-2168N6.3, PHF14, TAFA2, PSMC6, NRBF2P4, BORA, RPS20P33, BMPR1B, DNAJB4, OXCT1, GSTT1, MBOAT2, DAMA-236L13.19, PHF12, CLK4, GDI2P1, OPA1, RP11-1305N21.3, C5orf63, CYB5D2, AATF, MRPS21P9, RP11-351I24.3, CDCA4P1, RPL11P5,
NFIA, NFIB, HMGB1P14, ASF1A, TRAPPC2B, MEIS1, MT1A, AC006994.1, RP11-322E11.6, NGLY1, GCNT2, RNF40, SKP1, TPD52, GTF2F2, CTD-2140B24.4, IGHV7-81, USP39, GIPC2, COMMD3-BMI1, LARP4, ARL14, NDC1, OR51F2, RP11-439K3.4
